GO term: regulation of melanosome transport
Species: Rattus norvegicus
Database: Gene Ontology annotations
Description: Any process that modulates the frequency, rate or extent of melanosome transport.
Identifier: GO:1902908
Parent terms: is a regulation of cellular process; is a regulation of transport
Regulates: regulates melanosome transport
Aspect: biological process
Evidence codes: IEA electronic annotation; ISO sequence orthology

Genes annotated directly (1):
- Gpr143 (G protein-coupled receptor 143): involved in, IEA; ISO
